hydrolase activity, hydrolyzing O-glycosyl compounds
Danio rerio, Gene Ontology annotations

Catalysis of the hydrolysis of any O-glycosyl bond.

Identifier: GO:0004553
Synonyms: O-glucosyl hydrolase activity
Parent terms: is a hydrolase activity, acting on glycosyl bonds
Child terms with annotated genes: lactase activity (1); lysozyme activity (2); L-iduronidase activity (1); chitinase activity (2); poly(ADP-ribose) glycohydrolase activity (3); mannosidase activity (15); galactosidase activity (5); glucosidase activity (16); trehalase activity (1); hexosaminidase activity (16); amylase activity (1); alpha-sialidase activity (5); glycosylceramidase activity (6); heparanase activity (1); mannosyl-glycoprotein endo-beta-N-acetylglucosaminidase activity (1); alpha-L-arabinofuranosidase activity (2); glucuronidase activity (3); xylanase activity (1); [protein]-3-O-(N-acetyl-D-glucosaminyl)-L-serine/L-threonine O-N-acetyl-alpha-D-glucosaminase activity (3)
Aspect: molecular function
Evidence codes: IBA biological aspect of ancestor; IEA electronic annotation; ISS sequence or structural similarity

Genes annotated directly (3):
- abhd10a (abhydrolase domain containing 10, depalmitoylase a): enables, IBA
- abhd10b (abhydrolase domain containing 10, depalmitoylase b): enables, IBA
- adprs (ADP-ribosylserine hydrolase): enables, ISS

Genes annotated directly: enables, IEA (30):
ganaba, kl, gusb, naga, gaa2, lctlb, si, glb1l, lct, idua, chia.6, gne, gba2, si:ch211-117c19.1, gba3, myorg, hexb, ganabb, lctla, si:dkey-79p17.3, si:dkey-224e22.2, gbe1b, ovgp1, ganc, hexd,
gaa, gla, klb, gbe1a, zgc:113333

Further genes annotated to more specific terms (51):
otog hyal3 parga agla man2b1 gba1 galcb neu3.5 treh neu3.3 edem2 man1b1a sap130b sap130a cemip2 aglb edem3 spam1 si:dkey-183c6.8 hyal4 man1b1b man1a2 ogal otogl man2c1
si:dkey-72l14.3 pargl nagpa hpse lygl2 edem1 man2a1 neu4 cemip man2b2 neu3.1 man2a2 hyal2a neu3.4 galca wu:fj19g03 oga engase hyal2b si:ch211-282j22.3 amy2al1 manea man1a1 naglu maneal
pgghg
